Organism: Homo sapiens
Source: Gene Ontology annotations
Aspect: molecular function
Evidence codes: IBA biological aspect of ancestor; IDA direct assay; IEA electronic annotation; ISS sequence or structural similarity

Genes annotated directly (10):
- CBX4 (chromobox 4): enables, IDA PMID:27068747; ISS (part of negative regulation of proteasomal ubiquitin-dependent protein catabolic process; part of protein stabilization; part of positive regulation of brown fat cell differentiation; has input PRDM16; directly positively regulates transcription corepressor activity); IBA; IEA
- EGR2 (early growth response 2): enables, ISS; IEA
- KIAA1586 (KIAA1586): enables, IDA PMID:26524493; IBA
- PIAS1 (protein inhibitor of activated STAT 1): enables, IDA (has input ZNF76; part of positive regulation of transcription by RNA polymerase II) PMID:15280358; IDA (has input ZNF76) PMID:16337145; IDA (has input NKX2-5) PMID:18579533; IDA PMID:27068747; 3 more
- PIAS2 (protein inhibitor of activated STAT 2): enables, IDA (has input NKX2-5) PMID:18579533; IDA (has input XBP1) PMID:20408817; IBA
- PIAS4 (protein inhibitor of activated STAT 4): enables, IDA (has input NKX2-5) PMID:18579533; IDA (has input KAT5) PMID:32832608; IDA (has input ALKBH5) PMID:34048572; IDA (has input PARP1; part of negative regulation of protein localization to chromatin) PMID:35013556; 2 more
- RANBP2 (RAN binding protein 2): enables, IDA (has input ATF7; has input SUMO1) PMID:17264123
- TRIM28 (tripartite motif containing 28): enables, IDA (directly negatively regulates ubiquitin protein ligase activity) PMID:34373456; IDA PMID:39920527
- ZBED1 (zinc finger BED-type containing 1): enables, IDA PMID:27068747
- ZNF451 (zinc finger protein 451): enables, IDA PMID:26524494; IBA

Genes annotated directly: enables, IBA (5):
ZMIZ2 PIAS3 MUL1 ZMIZ1 NSMCE2

Complexes and other annotated entities (1):
- E3 ligase (RANBP2) complex: enables, IDA PMID:22194619

Further genes annotated to more specific terms (1):
TRIM60

GO term: SUMO ligase activity
Catalysis of the transfer of SUMO to a substrate protein via the reaction X-SUMO + S = X + S-SUMO, where X is either an E2 or E3 enzyme, the X-SUMO linkage is a thioester bond, and the S-SUMO linkage is an isopeptide bond between the C-terminal amino acid of SUMO and the epsilon-amino group of lysine residues in the substrate.
Identifier: GO:0061665
Parent terms: is a SUMO transferase activity; is a ubiquitin-like protein ligase activity
Child terms with annotated genes: SUMO-ubiquitin ligase activity (1)
